Gene group: Frizzled-type receptors (FZ)
Species: Drosophila melanogaster
Database: FlyBase gene groups
Identifier: FBgg0000090
Parent terms: subgroup of Class f gpcrs (GPCR-F)

Members (4):
- fz3 (frizzled 3)
- fz (frizzled)
- fz2 (frizzled 2)
- fz4 (frizzled 4)
